# Processing of SMDT1

Organism: Rattus norvegicus
Source: Reactome, Enrichment Map gene sets
Note: members projected from human orthologs

Genes (16):
- Micu1 (mitochondrial calcium uptake 1)
- Phb1 (prohibitin 1)
- Mcub (mitochondrial calcium uniporter dominant negative subunit beta)
- Parl (presenilin associated, rhomboid-like)
- Afg3l2 (AFG3 like matrix AAA peptidase subunit 2)
- Yme1l1 (YME1-like 1 ATPase)
- Smdt1 (single-pass membrane protein with aspartate-rich tail 1)
- Spg7 (SPG7 matrix AAA peptidase subunit, paraplegin)
- Micu3 (mitochondrial calcium uptake 3)
- Micu2 (mitochondrial calcium uptake 2)
- Stoml2 (stomatin like 2)
- Pmpcb (peptidase, mitochondrial processing subunit beta)
- Maip1 (matrix AAA peptidase interacting protein 1)
- Pmpca (peptidase, mitochondrial processing subunit alpha)
- Phb2 (prohibitin 2)
- Mcu (mitochondrial calcium uniporter)

Identifier: R-RNO-8949664.1
